Phenotype: calcified artery
Species: Mus musculus
Database: Mouse Genome Informatics, Mammalian Phenotype annotations of single-gene genotypes
Description: pathologic deposition of calcium salts in the arteries
Identifier: MP:0006133
Parent terms: is a abnormal artery morphology
Child terms with annotated genes: calcified aorta (7); calcified testicular artery (1)

Genes whose perturbation gives this phenotype (7):
- Mgp (matrix Gla protein): Mgp<tm1Kry>/Mgp<tm1Kry> PMID:9052783; Mgp<tm1Kry>/Mgp<tm1Kry> PMID:23994172
- Fam20a (FAM20A, golgi associated secretory pathway pseudokinase): Fam20a<tm1Lex>/Fam20a<tm1Lex> PMID:22732358
- Enpp1 (ectonucleotide pyrophosphatase/phosphodiesterase 1): Enpp1<m1Amgn>/Enpp1<m1Amgn> PMID:19419305; Enpp1<asj>/Enpp1<asj> PMID:23798568
- Kl (klotho): Kl<kl>/Kl<kl> PMID:9363890
- Tnfrsf11b (tumor necrosis factor receptor superfamily, member 11b (osteoprotegerin)): Tnfrsf11b<tm1Wss>/Tnfrsf11b<tm1Wss> PMID:9573043
- Tmem174 (transmembrane protein 174): Tmem174<tm1Myz>/Tmem174<tm1Myz> PMID:35459732
- Abcc6 (ATP-binding cassette, sub-family C member 6): Abcc6<tm1Jfk>/Abcc6<tm1Jfk> PMID:16135817; Abcc6<tm1Aabb>/Abcc6<tm1Aabb> PMID:15888484

Further genes annotated to more specific terms (4):
- Galnt3 (polypeptide N-acetylgalactosaminyltransferase 3)
- Lmna (lamin A)
- Fbn1 (fibrillin 1)
- Ank (progressive ankylosis)
